Gene list: ING5 complex (human)
Species: Homo sapiens
Database: Enrichr library CORUM
Set type: subunits of a protein complex or assembly
Resource: http://mips.helmholtz-muenchen.de/genre/proj/corum/

Genes (11):
JADE1, BRD1, BRPF1, JADE2, KAT6B, JADE3, KAT6A, BRPF3, ING5, MEAF6, LOC648927
